Set: r8 part of nucleus of Roller
Species: Mus musculus
Database: Enrichr library Allen Brain Atlas
Set type: genes expressed above or below the brain average in a brain structure
Resource: http://www.brain-map.org/

Up-regulated or higher (301):
A1bg, Abcc5, Abhd10, Abhd11, Acadl, Acly, Acsm5, Adamts10, Adamts6, Adra1a, Adra2a, Agpat3, Ano2, Antkmt, Anxa4, Apobr, Aqp9, Arhgap28, Asb1, Asnsd1, Atp5mf, Atpaf2, Baz2b, Bdkrb2, Bivm,
Bmper, C12ORF5, C17ORF62, C17ORF70, C1ORF53, C1qtnf3, C2ORF88, C8ORF74, C9ORF89, Calcb, Capn1, Capsl, Carmil2, Ccdc61, Cd74, Cd80, Cdc25a, Cdc42ep5, Cdkn2b, Cfap68, Chmp1a, Cisd3, Clybl, Cnga4, Cnot6,
Cog7, Col13a1, Col24a1, Cradd, Crat, Crh, Csnk1g2, Ctf1, Cuzd1, Cxcl10, Cytip, Daam2, Dcdc5, Dcn, Dctd, Dera, Dgkq, Dlx5, Dnajb7, Dnttip2, Dppa4, Dpysl4, Dsc2, Dtd1, Edaradd,
Edil3, Efhd1, Eif3f, Elf4, Elovl1, Entpd2, Eppin, Eps8l3, Exog, Fam76b, Fbxw8, Fggy, Fkbp7, Folr2, Frrs1, Frs3, Gabra6, Gabrg1, Galnt12, Gas2l1, Gba1, Gbf1, Gbx2, Gcnt3, Gemin7,
Gfra3, Gjd2, Gng11, Gnmt, Gnpnat1, Gpr137, Gpr82, Grem2, Grin3b, Gtf3a, H1f8, Hax1, Hddc2, Hfm1, Hoxa2, Hsd17b2, Hspb8, Idh1, Igsf3, Ikzf2, Il17rc, Insrr, Iqch, Itga11, Itpr3,
Jak1, Jkamp, Kcna5, Kcne4, Kcng1, Kcnj8, Kctd10, Klhl15, Krtcap2, Ldlr, Lhx5, Lipi, Lmx1b, LOC100129924, LOC101929469, Lrp2bp, Lrrc34, Mab21l2, Map2k3, Mast4, Mdk, Metap1, Mia2, Mmaa, Mrpl35,
Mrps25, Msh6, Msto1, Mtap, Myl12b, Myl9, Myocd, Myom3, NAT6, Nat8, Nbr1, Ncoa4, Ncoa7, Ndufaf2, Ndufc1, Nedd9, Nfe2l2, Nfkbie, Nhs, Nlrx1, Nox1, Npc1l1, Nr1h3, Nrp1, Ociad1,
Odad2, Ofd1, Olig3, Or10c1, Or10j5, Or13a1, Or51d1, Or51e1, Pafah1b3, Parp10, Parvb, Pcdhb16, Pdlim2, Pdss2, Pgm1, Phkb, Pip4p2, Pkdrej, Plaat3, Plcd4, Plxna3, Pm20d2, Pnrc1, Polr2b, Pot1a,
Pou4f1, Ppp1r3a, Ppp1r3f, Prdm4, Prss35, Prss56, Psen1, Psma7, Ptpn18, Rab39b, Rbm3, Rdx, Rerg, Rgs1, Rims4, Ripor3, Rnf151, Rnft2, Rpl7l1, Rrm2b, Rtkn, Rtl5, Runx1, Runx3, S100a10,
Sack1e, Sack1h, Sacm1l, Sec24a, Selenon, Sell, Sem1, Sla, SERPINA3, Serpinb2, Setbp1, Sfn, Sfrp2, Sgpp1, Sh3bp5l, Skp2, Slc22a3, Slc25a30, Slc33a1, Slc35b2, Slc35h1, Slc38a9, Slc44a2, Slc45a3, Snx22,
Snx32, Spint4, Srd5a3, Sspo, Suox, Sync, Sytl4, Tbck, Tcerg1l, Timd4, Timm22, Tlr2, Tm2d2, Tm9sf4, Tmc4, Tmc6, Tmc7, Tmco1, Tmem192, Tnip3, Tnk2, Traf5, Trappc1, Trim36, Trmt112,
Tshz2, Tspan12, Tspan17, Ttc34, Tubb1, Ube2g2, Ube3c, Ubr1, Ucn3, Ugcg, Uso1, Utp3, Vapb, Vpreb3, Vrtn, Vsx2, Wdr45, Wfikkn1, Wnt2b, Wnt4, Wnt8b, Wt1, Zbtb8os, Zfp2, Zfp341,
Zfp622

Down-regulated or lower (299):
Acer3 Acot1 Acot2 Acss1 Actl9 Aebp2 Agxt AIM1 Amotl2 Ang Araf Arhgap45 Atp23 B9d2 Banp Bcap29 Bcl2l14 Bet1l Bicdl2 Bmp15 Brox C10ORF32 C10ORF82 C11ORF30 C11ORF49
C11ORF68 C14ORF105 C1ORF56 C1ra C1rl C2ORF50 C2ORF73 C4ORF22 C7ORF62 C8g C9ORF135 C9ORF152 Capg Castor1 Cav3 Ccdc12 CCDC169-SOHLH2 Ccdc73 Ccl25 Ccnb2 Ccno Cd151 Cd209b Cd3d Cd40
Cd7 Cdc40 Cdca3 Cdk5r2 Cdx1 Chd1l Chdh Chl1 Chtf8 Cirbp Cldn18 Cldn19 Clip1 Cpped1 Cpt1b Cpxm2 Creb3l4 Cspg4 Ctdspl2 Ctla4 CTRB2 Ctsw Cwc27 Cwf19l1 Cxcl17
Cxcr3 CXORF56 Cpn1 Dctn2 Ddx46 Dennd1c Derl1 Dgat2 Dhx34 Diaph3 Dolk Dppa5a Dvl2 Dynlrb2 Dynlt2b Eif4ebp1 Elk4 Emilin1 Eri2 Esco2 Etv1 Exoc3l2 Fam133b Fam161b Fam167b
Fam32a Fam47c Fam89a Fbh1 Fbxo4 Fbxo43 Fcamr Fcmr Fgf3 Fgfr4 Fgg Fkbp14 Fkrp Fpr2 Gatd1 Gdpd2 Gfra2 Gga1 Ghdc Grap Grxcr1 Gulp1 Hey2 Hormad2 Hoxb1
Hsd17b4 Hspg2 Hyal4 Icam4 Ido2 Il20 Il24 Ip6k3 Itgb3 Kbtbd4 Kcnk5 Kctd13 KIAA1324 KIAA1804 Kif3b Krt13 Krt39 Lhpp Lipm Lipn Lpcat1 Lrit1 Lrrc32 Lrrc3b Lrrc61
Lsm1 Lyrm2 Mad2l2 Mapk7 Marchf9 Mboat2 Mdfi Mettl25b Mis12 Mmp13 Mmp28 Mocs3 Morc1 Ms4a2 Mtx1 Muc20 Mylip Naa35 Nags Ncf1 Neil3 Nemp1 Neurod2 Nfe2 Nhej1
Nherf1 Nlrc3 Nnmt Noc4l Nono Npl Nqo2 Nrap Nsmce4a Ntn1 Oaf Odf1 Or10p1 Or1l8 Or4q3 Or52j3 Oxgr1 P3h3 Papss2 Parp2 Parp8 Pcdh20 Pdlim4 Pdzd8 Pigl
Pla2g1b Pla2g5 Plxnd1 Pogk Pole2 Pon2 Prex1 Prss37 Prss58 Psmc3ip Ptges2 Ptk2 Ptpmt1 Ptpn13 Pus3 Pus7 Pwwp2b Rad51c Rad9b Rapgef3 Rasl12 Rbm28 REG1A Rgs13 Rhbg
Rictor Rin1 Rnf135 Zfp36 Rnf169 Rpl27 Rrh Rrp1b Rsph14 Rtbdn Sash3 Sema3f Serpina9 Sh3bp2 Sirt7 Slc23a1 Slc25a21 Slc39a4 Slc39a8 Slc46a2 SLFN12L Spmip8 Stard6 Stk26 Sult2b1
Taf6l Tas1r1 Tbc1d10a Tbc1d8 Tcea1 Tdrd3 Tert Tex13b Tgm4 Them5 Tmem116 Tmem150a Tmem154 Tmem17 Tnfrsf13c Toe1 TPD52L3 Tram1 Trim47 Trim50 Trim55 Trim60 Trip13 Trit1 Trp53rkb
Ttc8 Tuft1 Twsg1 U2af2 Ube2i Ugt2b5 Upb1 Upp1 Usp30 Wdpcp Wfdc2 Wipi1 Zbtb44 Zc3h12a Zc3h12d Zfp46 Zfp608 Zfp638 Zfp692 Zfp711 Zgpat Zhx3 Zmynd10 Zwilch
